Organism: Macaca mulatta
Source: Gene Ontology annotations
Aspect: biological process
Evidence codes: IEA electronic annotation

Genes annotated directly (1):
- MESP1 (mesoderm posterior bHLH transcription factor 1): involved in, IEA

GO term: cardioblast migration to the midline involved in heart field formation
The orderly movement of a cardioblast toward the midline to form the heart field. A cardioblast is a cardiac precursor cell. It is a cell that has been committed to a cardiac fate, but will undergo more cell division rather than terminally differentiating.
Identifier: GO:0060975
Synonyms: cardiac progenitor cell midline migration; cardioblast midline convergence
Parent terms: is a cardioblast migration; is a cell migration to the midline involved in heart development; part of convergent extension involved in organogenesis
